viral encephalitis
Homo sapiens, Harmonizome dataset DISEASES Text-mining Gene-Disease Association Evidence Scores

An encephalitis that involves inflammation of the brain caused by viral infection. (Human Disease Ontology, DOID_646)

Set type: disease
Association: gene-disease associations from automated text-mining of biomedical literature
Measurement: association by text-mining

Genes (94):
- UNC93B1 (unc-93B1 regulator of TLR signaling)
- ZNF32 (zinc finger protein 32)
- ITLN2 (intelectin 2)
- SARM1 (sterile alpha and TIR motif containing 1)
- SH2D3A (SH2 domain containing 3A)
- CLEC5A (C-type lectin domain containing 5A)
- CD4 (CD4 molecule)
- CXCL10 (C-X-C motif chemokine ligand 10)
- CD3D (CD3 delta subunit of T-cell receptor complex)
- TLR3 (toll like receptor 3)
- CNTNAP2 (contactin associated protein 2)
- RAF1 (Raf-1 proto-oncogene, serine/threonine kinase)
- MPP3 (MAGUK p55 scaffold protein 3)
- RIGI (RNA sensor RIG-I)
- MBP (myelin basic protein)
- LGI1 (leucine rich glioma inactivated 1)
- EFNB3 (ephrin B3)
- DDX19B (DEAD-box helicase 19B)
- TRAF4 (TNF receptor associated factor 4)
- VCAM1 (vascular cell adhesion molecule 1)
- ADGRL4 (adhesion G protein-coupled receptor L4)
- RAE1 (ribonucleic acid export 1)
- DPP6 (dipeptidyl peptidase like 6)
- ICAM1 (intercellular adhesion molecule 1)
- ERVW-1 (endogenous retrovirus group W member 1, envelope)
- S100B (S100 calcium binding protein B)
- DDX5 (DEAD-box helicase 5)
- SLC1A3 (solute carrier family 1 member 3)
- EOMES (eomesodermin)
- CARD8 (caspase recruitment domain family member 8)
- IL1B (interleukin 1 beta)
- RAN (RAN, member RAS oncogene family)
- UHRF1 (ubiquitin like with PHD and ring finger domains 1)
- TNF (tumor necrosis factor)
- EPS15 (epidermal growth factor receptor pathway substrate 15)
- STAT1 (signal transducer and activator of transcription 1)
- MMACHC (metabolism of cobalamin associated C)
- POU3F4 (POU class 3 homeobox 4)
- ITGA4 (integrin subunit alpha 4)
- KRAS (KRas proto-oncogene, GTPase)
- GRM5 (glutamate metabotropic receptor 5)
- DLG3 (discs large MAGUK scaffold protein 3)
- SLC1A2 (solute carrier family 1 member 2)
- KLK10 (kallikrein related peptidase 10)
- KLK8 (kallikrein related peptidase 8)
- HSPA4 (heat shock protein family A (Hsp70) member 4)
- SELE (selectin E)
- AMFR (autocrine motility factor receptor)
- TYROBP (transmembrane immune signaling adaptor TYROBP)
- MAVS (mitochondrial antiviral signaling protein)
- MX1 (MX dynamin like GTPase 1)
- CD79A (CD79a molecule)
- EEF1A1P6 (eukaryotic translation elongation factor 1 alpha 1 pseudogene 6)
- PRF1 (perforin 1)
- HLA-B (major histocompatibility complex, class I, B)
- IRF7 (interferon regulatory factor 7)
- NECTIN1 (nectin cell adhesion molecule 1)
- IL12RB1 (interleukin 12 receptor subunit beta 1)
- DPT (dermatopontin)
- ARSB (arylsulfatase B)
- GABBR1 (gamma-aminobutyric acid type B receptor subunit 1)
- KLK6 (kallikrein related peptidase 6)
- KIR2DL3 (killer cell immunoglobulin like receptor, two Ig domains and long cytoplasmic tail 3)
- TAP1 (transporter 1, ATP binding cassette subfamily B member)
- CNOT2 (CCR4-NOT transcription complex subunit 2)
- EFNB2 (ephrin B2)
- SELL (selectin L)
- IL6 (interleukin 6)
- CCL2 (C-C motif chemokine ligand 2)
- KIR2DL1 (killer cell immunoglobulin like receptor, two Ig domains and long cytoplasmic tail 1)
- CCL5 (C-C motif chemokine ligand 5)
- NUCLEOLIN (nucleolin multifunctional protein)
- LDHC (lactate dehydrogenase C)
- TRAF3 (TNF receptor associated factor 3)
- CCR2 (C-C motif chemokine receptor 2)
- EEF1A1 (eukaryotic translation elongation factor 1 alpha 1)
- MYD88 (MYD88 innate immune signal transduction adaptor)
- ABHD16A (abhydrolase domain containing 16A, phospholipase)
- CAV1 (caveolin 1)
- USH2A (usherin)
- ALB (albumin)
- AIF1 (allograft inflammatory factor 1)
- RICTOR (RPTOR independent companion of MTOR complex 2)
- CARD17P (caspase recruitment domain family member 17, pseudogene)
- IL10 (interleukin 10)
- ENO2 (enolase 2)
- IFNA17 (interferon alpha 17)
- IFNA1 (interferon alpha 1)
- ADA (adenosine deaminase)
- KLK1 (kallikrein 1)
- IL2RA (interleukin 2 receptor subunit alpha)
- ATG5 (autophagy related 5)
- IRF3 (interferon regulatory factor 3)
- GZMB (granzyme B)
